Organism: Homo sapiens
Source: ChEA3 tissue library, osteoblast
Content: genes co-expressed with the factor in samples of this tissue

Co-expressed genes (300):
PAXBP1P1, SLC19A1, AGGF1P6, HBG1, TPSD1, RP11-341D18.6, PAGE1, SLX9P1, CTB-23I7.1, NUCKS1P1, FADS2B, AUNIP, RP11-88E18.1, TMEM201, OR7E31P, OR52M2P, VN1R70P, AC110754.3, AC124944.4, AE000661.36, ATP5MC1P8, CCND2P1, CTD-2533K21.3, EI24P4, GPRC6A,
HLFP1, IFNA7, IGKV2D-14, IGLJ2, IGLVI-56, LL22NC03-30E12.10, MTCYBP12, MTND1P4, MTND6P33, OR2AH1P, OR4Q3, OR51G2, P2RY10BP, RP11-1217F2.18, RP11-2A1.1, RP11-326A19.2, RP11-432M8.14, RP11-432M8.3, RP11-502F1.2, RP11-565H13.3, RP11-6B19.3, RP11-814M22.2, RP4-799G3.2, SNRPCP18, ELOCP35,
TRAV9-1, ZNF971P, AC006133.7, FAM27E4, RP1-229K20.8, RP11-338I24.1, RP11-510D21.2, TOMM22P3, WDR95P, AC073072.6, LCE4A, CRISP2, CTAGE13P, ERVW-2, IGLC7, OR2M3, RP1-153P14.3, RP11-108B14.1, RP11-321E2.5, RP11-505K1.1, RP11-56P9.11, TRAV38-2DV8, VN1R64P, ZNF519P1, RP11-187E13.3,
GARIN3P1, OR10T2, ROBO2P1, RP11-738O11.9, TAAR9, CIMIP4, THAP12P4, TMEM248P1, RP11-925D8.3, HES3, TRIM64EP, GBP5, RP11-716A19.3, NMNAT1P1, VN1R21P, GTSF1L, COX6B1P3, CGB5, GPRIN1, OR4D7P, DPPA2P3, OR4A15, AC003958.6, ASS1P4, CYP4A27P,
OR2M4, OR4X1, RARRES2P11, AC138472.4, STARP1, OR2B7P, OR8D4, KATNBL1P4, RAB9BP1, AC009310.1, KRT8P38, RP11-225B17.1, SSU72L6, KIR2DL1, RP11-104C4.2, RP13-379L11.3, RP11-157L10.1, RP11-432M8.16, RP11-769N21.2, KRT18P46, WNT7B, CHTOP, ARSI, SRP72P1, MED22,
TMEM177, CYP4F9P, SERPINA7, PYHIN5P, TRIM28, OR2Q1P, OR2T11, GALNT14, NOC2L, RP11-1036E20.7, RBMY1HP, SLC35G4, SP7, OR52S1P, BOP1, IGLV3-1, GRWD1, RP11-111A24.1, KRTAP9-1, IGLV2-28, RP11-147B8.4, MOXD2P, CYP2C44, CCNG1P1, CTD-2119L1.1,
RP11-467I20.5, AC018634.9, CTD-2008P7.7, GRXCR1, LYPLA2P3, MED28P4, OR13Z1P, OR2AM1P, TSEN15P3, NUTF2P4, GXYLT1P3, DAXX, RP11-1H8.1, OR4A42P, NUP62, CEACAMP2, CAMK2A, LRFN1, SPATA31D5P, MRM3P2, RP11-582E3.5, FAM90A27P, IMP4, VGF, PUDPP1,
RP11-294C11.8, PKMYT1, TELO2, VMO1, UBL4A, OR52X1P, CYP4Z2P, UBQLN4, SGTA, CLUH, NOLC1, AC010967.1, MCM10, HPDL, KIR2DL2, IGHGP, CDC25A, ORC1, RP11-507K13.4, U2AF2, ALKBH2, CCDC86, POLD1, GEMIN4, PRPF4,
RBM14, IQCF2, OR6K3, RP11-288C17.3, RP11-339A7.1, HNRNPA3P8, TMCC2, SF3B4, PFAS, RNF10P1, CDIPTOSP, CD2BP2, DNAJA3, BHLHA15, DDX23, CORO1A, BRME1, MYO5BP3, CENPO, PGAM5, NOTUM, NPY4R2, USP10, KRT72, RP11-126O22.2,
PTPRN, FTSJ3, MCM4, CLN6, MFSD2A, HNRNPL, SNRPA, IGLV9-49, E2F1, CSK, AKR1B1P4, KRT18P42, THOP1, RP11-30M20.1, RP11-793H4.1, STIP1, RNPS1, IFRD2, TBC1D10B, PTDSS1, PES1, WDR5, PTBP1, FXR2, EIF3B,
RAD54L, CNOT9, PRPF19, RPL36P19, MYBBP1A, DNMT1, TUBAL3, FASTKD4, KIR3DS1, PRM1, RPL21P109, REEP4, CCDC137, ALOX15P2, PDCD2L, EIF5A, MCM5, ZNF473, AP000867.14, SSRP1, MEPCE, PPP5C, MCM3, FARSBP1, RECQL4,
KRT18P45, DTL, TIMELESS, FOXP4, MYO19, VARS1, CCAR2, KHSRP, RP11-615I2.3, PRXL2B, CDCA4, TCF19, SF3A2, RP11-735A19.2, MTFR2, FARSA, EPOP, OR7E23P, TATDN2, PPAT, CSF1R, TRAF2, EXO1, IL6, FANCA

Transcription factor: SP6 (Sp6 transcription factor)
